Peptide ligand-binding receptors
Homo sapiens, miEAA, miRPathDB Reactome mature

microRNAs (2):
hsa-miR-335-5p, hsa-miR-494-5p
